Organism: Homo sapiens
Source: Rat Genome Database disease ontology annotations
Evidence codes: IAGP association of genotype and phenotype

Genes annotated directly (1):
- WIPF1 (WAS/WASL interacting protein family member 1): IAGP from ClinVar; IAGP from OMIM; IAGP from ClinVar PMID:22231303; 3 more

Disease: Wiskott-Aldrich Syndrome 2
Identifier: DOID:9004016
Synonyms: WAS2
Parent terms: is a Wiskott-Aldrich syndrome
